# meiosis I

Organism: Danio rerio
Source: FishEnrichr library Phenotype GeneRIF Predicted zscore
Set type: genes predicted for the term from their co-expression with genes already linked to it

Genes (88):
- asb11 (ankyrin repeat and SOCS box containing 11)
- snai1a (snail family zinc finger 1a)
- vgll4l (vestigial like 4 like)
- mxtx2 (mix-type homeobox gene 2)
- cdt1 (chromatin licensing and DNA replication factor 1)
- has2 (hyaluronan synthase 2)
- ddx39ab (DExD-box helicase 39Ab)
- ctcf (CCCTC-binding factor (zinc finger protein))
- aurka (aurora kinase A)
- akap12b (A-kinase anchoring protein 12b)
- smad2 (SMAD family member 2)
- elavl2 (ELAV like RNA binding protein 2)
- cnot8 (CCR4-NOT transcription complex, subunit 8)
- eve1 (even-skipped-like1)
- cdc6 (cell division cycle 6 homolog (S. cerevisiae))
- unga (uracil DNA glycosylase a)
- ssrp1a (structure specific recognition protein 1a)
- ezh2 (enhancer of zeste 2 polycomb repressive complex 2 subunit)
- dtl (denticleless E3 ubiquitin protein ligase adapter)
- sp1 (sp1 transcription factor)
- aurkb (aurora kinase B)
- her11 (hairy-related 11)
- id1 (inhibitor of DNA binding 1, HLH protein)
- etv4 (ETS variant transcription factor 4)
- nanog (nanog homeobox)
- ncaph (non-SMC condensin I complex, subunit H)
- fbl (fibrillarin rRNA 2'-O-methyltransferase)
- sox3 (SRY-box transcription factor 3)
- tbx16 (T-box transcription factor 16)
- bmp7a (bone morphogenetic protein 7a)
- tdgf1 (teratocarcinoma-derived growth factor 1)
- fzd7b (frizzled class receptor 7b)
- hdac1 (histone deacetylase 1)
- kif7 (kinesin family member 7)
- her1 (hairy-related 1)
- med10 (mediator complex subunit 10)
- rarab (retinoic acid receptor, alpha b)
- sall4 (spalt-like transcription factor 4)
- her5 (hairy-related 5)
- leo1 (LEO1 component of Paf1/RNA polymerase II complex)
- apela (apelin receptor early endogenous ligand)
- foxi1 (forkhead box i1)
- pnrc2 (proline-rich nuclear receptor coactivator 2)
- bmp2b (bone morphogenetic protein 2b)
- irx7 (iroquois homeobox 7)
- ptpn11a (protein tyrosine phosphatase non-receptor type 11a)
- snu13b (SNU13 homolog, small nuclear ribonucleoprotein b (U4/U6.U5))
- gdf3 (growth differentiation factor 3)
- brd2a (bromodomain containing 2a)
- ranbp9 (RAN binding protein 9)
- vox (ventral homeobox)
- desi2 (desumoylating isopeptidase 2)
- rac1a (Rac family small GTPase 1a)
- mapk14a (mitogen-activated protein kinase 14a)
- hcfc1a (host cell factor C1a)
- slc43a1a (solute carrier family 43 member 1a)
- dvl2 (dishevelled segment polarity protein 2)
- vrtn (vertebrae development associated)
- bmp15 (bone morphogenetic protein 15)
- nipblb (NIPBL cohesin loading factor b)
- cfdp1 (chromatin remodeling protein CFDP1)
- etv5b (ETS variant transcription factor 5b)
- atp2b1a (ATPase plasma membrane Ca2+ transporting 1a)
- tp53 (tumor protein p53)
- ryk (receptor like tyrosine kinase)
- her7 (hairy and enhancer of split related-7)
- pou5f3 (POU domain, class 5, transcription factor 3)
- cdc25b (cell division cycle 25B)
- cd209 (CD209 molecule)
- cxcr4a (C-X-C motif chemokine receptor 4a)
- mych (myelocytomatosis oncogene homolog)
- dhx16 (DEAH-box helicase 16)
- dkc1 (dyskerin pseudouridine synthase 1)
- arf5 (ADP-ribosylation factor 5)
- wnt11 (wingless-type MMTV integration site family, member 11)
- prdm14 (PR domain containing 14)
- chd7 (chromodomain helicase DNA binding protein 7)
- prrc1 (proline-rich coiled-coil 1)
- sox11b (SRY-box transcription factor 11b)
- med27 (mediator complex subunit 27)
- tbp (TATA box binding protein)
- sfrp1a (secreted frizzled-related protein 1a)
- ror2 (receptor tyrosine kinase-like orphan receptor 2)
- snw1 (SNW domain containing 1)
- elavl1a (ELAV like RNA binding protein 1a)
- stm (starmaker)
- pnn (pinin, desmosome associated protein)
- esco2 (establishment of sister chromatid cohesion N-acetyltransferase 2)
